# breast cancer (part 2 of 2)

Organism: Danio rerio
Source: Alliance of Genome Resources disease annotations
Evidence codes: IEA electronic annotation

An organ system cancer that originates in the mammary gland.

Associated genes, continued:
- lepa: marker via orthology, IEA based on LEP (Hsa)
- lepb: marker via orthology, IEA based on LEP (Hsa)
- letmd1: marker via orthology, IEA based on LETMD1 (Hsa)
- lhcgr: implicated via orthology, IEA based on LHCGR (Hsa)
- lnpep: marker via orthology, IEA based on LNPEP (Hsa)
- lpar1 (lysophosphatidic acid receptor 1): implicated via orthology, IEA based on LPAR1 (Hsa)
- lpar2a: implicated via orthology, IEA based on LPAR2 (Hsa)
- lpar2b: implicated via orthology, IEA based on LPAR2 (Hsa)
- lpar3: implicated via orthology, IEA based on LPAR3 (Hsa)
- lsp1a: implicated via orthology, IEA based on LSP1 (Hsa)
- lsp1b: implicated via orthology, IEA based on LSP1 (Hsa)
- lta: implicated via orthology, IEA based on LTA (Hsa)
- manf (mesencephalic astrocyte-derived neurotrophic factor): implicated via orthology, IEA based on MANF (Hsa)
- map2k1: marker via orthology, IEA based on MAP2K1 (Hsa)
- map2k2a: marker via orthology, IEA based on MAP2K2 (Hsa)
- map2k2b: marker via orthology, IEA based on MAP2K2 (Hsa)
- map3k1: implicated via orthology, IEA based on MAP3K1 (Hsa) | marker via orthology, IEA based on MAP3K1 (Hsa)
- map3k8: marker via orthology, IEA based on MAP3K8 (Hsa)
- mapk1: marker via orthology, IEA based on MAPK1 (Hsa)
- mapk15: marker via orthology, IEA based on MAPK15 (Hsa)
- mapta: marker via orthology, IEA based on MAPT (Hsa)
- maptb (microtubule-associated protein tau b): marker via orthology, IEA based on MAPT (Hsa)
- mcph1: implicated via orthology, IEA based on MCPH1 (Hsa)
- mdm2: marker via orthology, IEA based on Mdm2 (Rno)
- met (MET proto-oncogene, receptor tyrosine kinase): implicated via orthology, IEA based on Met (Mmu)
- mgmt: implicated via orthology, IEA based on MGMT (Hsa) | marker via orthology, IEA based on MGMT (Hsa)
- mhc1uba: implicated via orthology, IEA based on HFE (Hsa)
- mhc1uma (major histocompatibility complex class I UMA): implicated via orthology, IEA based on HFE (Hsa)
- mhc1zba: implicated via orthology, IEA based on HFE (Hsa)
- mhc1zca: implicated via orthology, IEA based on HFE (Hsa)
- mhc1zda: implicated via orthology, IEA based on HFE (Hsa)
- mhc1zea: implicated via orthology, IEA based on HFE (Hsa)
- mhc1zfa: implicated via orthology, IEA based on HFE (Hsa)
- mhc1zja: implicated via orthology, IEA based on HFE (Hsa)
- mhc2d8.45b1: implicated via orthology, IEA based on HLA-DRB1 (Hsa)
- mhc2daa: implicated via orthology, IEA based on HLA-DQA1 (Hsa)
- mhc2dab: implicated via orthology, IEA based on HLA-DRB1 (Hsa)
- mhc2dbb: implicated via orthology, IEA based on HLA-DRB1 (Hsa)
- mhc2dcb: implicated via orthology, IEA based on HLA-DRB1 (Hsa)
- mhc2dga: implicated via orthology, IEA based on HLA-DQA1 (Hsa)
- mhc2dgb: implicated via orthology, IEA based on HLA-DRB1 (Hsa)
- mier3a: marker via orthology, IEA based on MIER3 (Hsa) | implicated via orthology, IEA based on MIER3 (Hsa)
- mier3b: marker via orthology, IEA based on MIER3 (Hsa) | implicated via orthology, IEA based on MIER3 (Hsa)
- mki67: implicated via orthology, IEA based on MKI67 (Hsa) | marker via orthology, IEA based on MKI67 (Hsa)
- mmp30: implicated via orthology, IEA based on MMP3 (Hsa)
- mre11a: implicated via orthology, IEA based on MRE11 (Sce)
- msh2: implicated via orthology, IEA based on MSH2 (Sce); IEA based on MSH2 (Hsa)
- msh6: implicated via orthology, IEA based on MSH6 (Sce)
- mt-atp6 (ATP synthase 6, mitochondrial): implicated via orthology, IEA based on ATP6 (Sce)
- myca: implicated via orthology, IEA based on MYC (Hsa), Myc (Mmu); IEA based on MYC (Hsa) | marker via orthology, IEA based on Myc (Rno)
- mycb (MYC proto-oncogene, bHLH transcription factor b): implicated via orthology, IEA based on MYC (Hsa); IEA based on MYC (Hsa), Myc (Mmu) | marker via orthology, IEA based on Myc (Rno)
- myd88: marker via orthology, IEA based on MYD88 (Hsa)
- nbn: implicated via orthology, IEA based on NBN (Hsa) | marker via orthology, IEA based on NBN (Hsa)
- ncoa3: implicated via orthology, IEA based on NCOA3 (Hsa), Ncoa3 (Rno)
- ncoa6: implicated via orthology, IEA based on NCOA6 (Hsa)
- ncor2: marker via orthology, IEA based on NCOR2 (Hsa)
- nfkb1: implicated via orthology, IEA based on NFKB1 (Hsa)
- nme2b.1: marker via orthology, IEA based on NME1 (Hsa)
- nod2: implicated via orthology, IEA based on NOD2 (Hsa)
- nqo1: marker via orthology, IEA based on NQO1 (Hsa)
- nuf2: marker via orthology, IEA based on NUF2 (Hsa)
- ogg1 (8-oxoguanine DNA glycosylase): implicated via orthology, IEA based on OGG1 (Hsa)
- pak1: marker via orthology, IEA based on PAK1 (Hsa)
- pdgfaa: marker via orthology, IEA based on PDGFA (Hsa)
- pdgfab: marker via orthology, IEA based on PDGFA (Hsa)
- pdgfrb: marker via orthology, IEA based on PDGFRB (Hsa)
- pgfa: marker via orthology, IEA based on PGF (Hsa)
- pgfb (placental growth factor b): marker via orthology, IEA based on PGF (Hsa)
- phb1: implicated via orthology, IEA based on PHB1 (Hsa)
- pik3ca: implicated via orthology, IEA based on PIK3CA (Hsa), Pik3ca (Mmu)
- plaua: implicated via orthology, IEA based on Plau (Rno) | marker via orthology, IEA based on PLAU (Hsa)
- plaub: implicated via orthology, IEA based on Plau (Rno) | marker via orthology, IEA based on PLAU (Hsa)
- plcg1: marker via orthology, IEA based on PLCG1 (Hsa)
- plpp4: marker via orthology, IEA based on PLPP4 (Hsa)
- pmepa1: marker via orthology, IEA based on PMEPA1 (Hsa)
- pms2: marker via orthology, IEA based on PMS2 (Hsa)
- pon1: implicated via orthology, IEA based on PON1 (Hsa)
- ppm1da: implicated via orthology, IEA based on PPM1D (Hsa)
- ppm1db: implicated via orthology, IEA based on PPM1D (Hsa)
- ppp2r2ba: implicated via orthology, IEA based on PPP2R2B (Hsa)
- ppp2r2bb: implicated via orthology, IEA based on PPP2R2B (Hsa)
- prkaa1: implicated via orthology, IEA based on PRKAA1 (Hsa)
- psen2 (presenilin 2): implicated via orthology, IEA based on PSEN2 (Hsa)
- ptena: implicated via orthology, IEA based on PTEN (Hsa) | marker via orthology, IEA based on PTEN (Hsa)
- ptenb: implicated via orthology, IEA based on PTEN (Hsa) | marker via orthology, IEA based on PTEN (Hsa)
- ptges3a: marker via orthology, IEA based on PTGES3 (Hsa)
- ptges3b: marker via orthology, IEA based on PTGES3 (Hsa)
- ptgs1: marker via orthology, IEA based on PTGS1 (Hsa)
- ptk2ba: implicated via orthology, IEA based on PTK2B (Hsa)
- ptk2bb: implicated via orthology, IEA based on PTK2B (Hsa)
- ptpn13: implicated via orthology, IEA based on PTPN13 (Hsa)
- rac1a: marker via orthology, IEA based on RAC1 (Hsa)
- rac1b: marker via orthology, IEA based on RAC1 (Hsa)
- rad50: implicated via orthology, IEA based on RAD50 (Sce)
- rad51: implicated via orthology, IEA based on RAD51 (Hsa), RAD51 (Sce); IEA based on RAD51 (Hsa) | marker via orthology, IEA based on RAD51 (Hsa)
- rad54l: implicated via orthology, IEA based on RAD54L (Hsa)
- rassf1: implicated via orthology, IEA based on RASSF1 (Hsa)
- rb1cc1: implicated via orthology, IEA based on RB1CC1 (Hsa)
- rca2.1: marker via orthology, IEA based on CD55 (Hsa)
- rca2.2: marker via orthology, IEA based on CD55 (Hsa)
- rel: marker via orthology, IEA based on REL (Hsa)
- relb (RELB proto-oncogene, NF-kB subunit): marker via orthology, IEA based on RELB (Hsa)
- rerg: marker via orthology, IEA based on RERG (Hsa)
- rhoaa: marker via orthology, IEA based on RHOA (Hsa)
- rhoab: marker via orthology, IEA based on RHOA (Hsa)
- rhoac: marker via orthology, IEA based on RHOA (Hsa)
- rhoca: marker via orthology, IEA based on RHOC (Hsa)
- rhocb: marker via orthology, IEA based on RHOA (Hsa), RHOC (Hsa); IEA based on RHOA (Hsa)
- rnf20: implicated via orthology, IEA based on RNF20 (Hsa)
- runx2a: marker via orthology, IEA based on RUNX2 (Hsa)
- runx2b: marker via orthology, IEA based on RUNX2 (Hsa)
- runx3: implicated via orthology, IEA based on RUNX3 (Hsa)
- serpine1: marker via orthology, IEA based on SERPINE1 (Hsa)
- setd5: marker via orthology, IEA based on SETD5 (Hsa)
- shc1: marker via orthology, IEA based on SHC1 (Hsa)
- shmt1: implicated via orthology, IEA based on SHMT1 (Hsa)
- si:busm1-194e12.8: implicated via orthology, IEA based on HLA-DQA1 (Hsa)
- si:ch211-226m16.2: marker via orthology, IEA based on CHI3L1 (Hsa)
- si:ch73-217n20.1: marker via orthology, IEA based on CD55 (Hsa)
- si:dkey-237i9.1: implicated via orthology, IEA based on SEC14 (Sce)
- si:dkey-30c15.12: implicated via orthology, IEA based on CDH1 (Hsa)
- si:zfos-411a11.2: implicated via orthology, IEA based on CYP2C19 (Hsa)
- six1a: marker via orthology, IEA based on SIX1 (Hsa)
- six1b: marker via orthology, IEA based on SIX1 (Hsa)
- skp2: marker via orthology, IEA based on SKP2 (Hsa)
- slc67a1: implicated via orthology, IEA based on SLC67A1 (Hsa)
- smarca4a: implicated via orthology, IEA based on Smarca4 (Mmu)
- sncga: marker via orthology, IEA based on SNCG (Hsa)
- sncgb: marker via orthology, IEA based on SNCG (Hsa)
- snw1: implicated via orthology, IEA based on SNW1 (Hsa)
- sod2: implicated via orthology, IEA based on SOD2 (Hsa)
- sox2: implicated via orthology, IEA based on SOX2 (Hsa)
- spint1a: marker via orthology, IEA based on SPINT1 (Hsa)
- spint1b: marker via orthology, IEA based on SPINT1 (Hsa)
- srsf5a: marker via orthology, IEA based on SRSF5 (Hsa)
- srsf5b: marker via orthology, IEA based on SRSF5 (Hsa)
- stat1a: marker via orthology, IEA based on STAT1 (Hsa) | implicated via orthology, IEA based on Stat1 (Mmu)
- stat1b: marker via orthology, IEA based on STAT1 (Hsa) | implicated via orthology, IEA based on Stat1 (Mmu)
- stat3: implicated via orthology, IEA based on STAT3 (Hsa)
- sult1st1: implicated via orthology, IEA based on SULT1E1 (Hsa)
- sult1st2: implicated via orthology, IEA based on SULT1E1 (Hsa)
- sult1st3: implicated via orthology, IEA based on SULT1E1 (Hsa)
- sult1st4: implicated via orthology, IEA based on SULT1A1 (Hsa)
- sult1st9: implicated via orthology, IEA based on SULT1E1 (Hsa)
- syt13: marker via orthology, IEA based on SYT13 (Hsa)
- tcf7l2: implicated via orthology, IEA based on TCF7L2 (Hsa)
- terf1: marker via orthology, IEA based on TERF1 (Hsa)
- tet2: marker via orthology, IEA based on TET2 (Hsa)
- tfr1a: marker via orthology, IEA based on TFRC (Hsa)
- tfr1b: marker via orthology, IEA based on TFRC (Hsa)
- tgfb1a: implicated via orthology, IEA based on TGFB1 (Hsa) | marker via orthology, IEA based on TGFB1 (Hsa)
- tgfb1b: implicated via orthology, IEA based on TGFB1 (Hsa) | marker via orthology, IEA based on TGFB1 (Hsa)
- tgfb2: implicated via orthology, IEA based on TGFB2 (Hsa)
- thraa: marker via orthology, IEA based on THRA (Hsa)
- thrab: marker via orthology, IEA based on THRA (Hsa)
- thrb: implicated via orthology, IEA based on Thrb (Rno) | marker via orthology, IEA based on THRB (Hsa)
- tk1: marker via orthology, IEA based on TK1 (Hsa)
- tlr2: implicated via orthology, IEA based on TLR2 (Hsa)
- tlr4ba: implicated via orthology, IEA based on TLR4 (Hsa)
- tlr9: marker via orthology, IEA based on TLR9 (Hsa)
- tnfa: marker via orthology, IEA based on TNF (Hsa) | implicated via orthology, IEA based on LTA (Hsa), TNF (Hsa)
- tnfaip3: implicated via orthology, IEA based on TNFAIP3 (Hsa)
- tnfb: implicated via orthology, IEA based on LTA (Hsa), TNF (Hsa) | marker via orthology, IEA based on TNF (Hsa)
- tp53: implicated via orthology, IEA based on TP53 (Hsa), Trp53 (Mmu)
- tp73: implicated via orthology, IEA based on TP73 (Hsa)
- tsc1a: marker via orthology, IEA based on TSC1 (Hsa)
- tsc1b: marker via orthology, IEA based on TSC1 (Hsa)
- tsc2: marker via orthology, IEA based on TSC2 (Hsa)
- tsg101a: implicated via orthology, IEA based on TSG101 (Hsa) | marker via orthology, IEA based on TSG101 (Hsa)
- tsg101b: implicated via orthology, IEA based on TSG101 (Hsa) | marker via orthology, IEA based on TSG101 (Hsa)
- tuba1a (tubulin, alpha 1a): implicated via orthology, IEA based on TUB3 (Sce)
- tuba1b: implicated via orthology, IEA based on TUB3 (Sce)
- tuba2: implicated via orthology, IEA based on TUB3 (Sce)
- tuba4l: implicated via orthology, IEA based on TUB3 (Sce)
- tuba5: implicated via orthology, IEA based on TUB3 (Sce)
- tuba7l: implicated via orthology, IEA based on TUB3 (Sce)
- tuba8l2: implicated via orthology, IEA based on TUB3 (Sce)
- tuba8l3: implicated via orthology, IEA based on TUB3 (Sce)
- tuba8l4: implicated via orthology, IEA based on TUB3 (Sce)
- tuba8l5: implicated via orthology, IEA based on TUB3 (Sce)
- tut4 (terminal uridylyl transferase 4): marker via orthology, IEA based on TUT4 (Hsa)
- twist1a: implicated via orthology, IEA based on TWIST1 (Hsa)
- twist1b: implicated via orthology, IEA based on TWIST1 (Hsa)
- ubr5: implicated via orthology, IEA based on UBR5 (Hsa)
- ugt1a4: implicated via orthology, IEA based on UGT1A1 (Hsa)
- ugt1a5: implicated via orthology, IEA based on UGT1A1 (Hsa)
- ugt1a7: implicated via orthology, IEA based on UGT1A1 (Hsa)
- ugt1b1: implicated via orthology, IEA based on UGT1A1 (Hsa)
- ugt1b2: implicated via orthology, IEA based on UGT1A1 (Hsa)
- ugt1b3: implicated via orthology, IEA based on UGT1A1 (Hsa)
- ugt1b4: implicated via orthology, IEA based on UGT1A1 (Hsa)
- ugt1b5: implicated via orthology, IEA based on UGT1A1 (Hsa)
- ugt1b7: implicated via orthology, IEA based on UGT1A1 (Hsa)
- urod: marker via orthology, IEA based on UROD (Hsa)
- vdra: implicated via orthology, IEA based on VDR (Hsa)
- vdrb: implicated via orthology, IEA based on VDR (Hsa)
- wif1: implicated via orthology, IEA based on WIF1 (Hsa)
- wnt1: implicated via orthology, IEA based on Wnt1 (Mmu)
- wnt2: marker via orthology, IEA based on WNT2 (Hsa)
- wnt7ba: marker via orthology, IEA based on WNT7B (Hsa)
- wnt7bb: marker via orthology, IEA based on WNT7B (Hsa)
- wnt9a: marker via orthology, IEA based on WNT9A (Hsa)
- wrap53: marker via orthology, IEA based on WRAP53 (Hsa)
- wrn: implicated via orthology, IEA based on WRN (Hsa)
- wt1a: marker via orthology, IEA based on WT1 (Hsa)
- wt1b: marker via orthology, IEA based on WT1 (Hsa)
- xiap: marker via orthology, IEA based on XIAP (Hsa)
- xrcc3: implicated via orthology, IEA based on XRCC3 (Hsa)
- zfhx3a: marker via orthology, IEA based on ZFHX3 (Hsa)
- zfhx3b: marker via orthology, IEA based on ZFHX3 (Hsa)
- zgc:123107: implicated via orthology, IEA based on HLA-DQA1 (Hsa)
- zgc:136930: implicated via orthology, IEA based on KRT81 (Hsa)
- zgc:162730: marker via orthology, IEA based on ZFP36 (Hsa)
- zgc:86598: marker via orthology, IEA based on CSNK2A1 (Hsa)
- zgc:86839: implicated via orthology, IEA based on CKS1 (Sce)

Further genes annotated to more specific terms (203):
abcb4, abce1, abcg2a, abcg2d, acod1, adgrb1a, adgrb1b, afdna, amacr, anxa1a, anxa1b, anxa1c, anxa1d, anxa2a, anxa2b, ar, arpc2, atp7b, barhl1a, barhl1b, bcl2a, bcl2b, bcl2l10, bin1b, birc5a,
birc5b, bnip3, brms1, bsg, ca9, cadm1a, cadm1b, carm1, casp6a, casp6b.1, casp6b.2, cat, ccl35.1, ccl35.2, ccn6, ccnd1, ccnd3, cd40, cd40lg, cd44a, cd44b, cd59a, cd59b, cd82a, cd82b,
cd9a, cd9b, cdc25b, cdkn1a, crkl, csnk1e, ctnna1, ctnnb1, ctnnb2, cxcl12a, cxcl12b, cyp24a1, dcn, dlg1a, dlg1b, eno2, ep300a, ep300b, erbb3a, erbb3b, erbb4a, erbb4b, ezh2, fanci, faslg,
fbxo11a, fbxo11b, fgd1, fhit, fosl1a, fosl1b, foxc1a, foxc1b, frmd3, fzd1, fzd2, hdac1, hif1aa, hif1ab, hoxb13a, hoxb7a, hsd17b1, igf2r, il13, inha, irg1l, jupa, jupb, kdm6ba, kdm6bb,
kiss1, kita, kitb, ly97.2, lzts1, map2k4a, map2k4b, mast1a, mast1b, mdc1, mlh1, mmp13a.1, mmp13b, mmp14a, mmp14b, mmp2, mmp9, mthfr, mtus1a, mtus1b, mxi1, ncoa1, ncoa4, nefla, neflb,
ntrk3a, ntrk3b, pak2a, pak2b, palb2, parla, parlb, pcna, pdgfra, pgr, plk1, plk3, plk4, polh, prkcaa, prkcab, prkci, prss60.3, psmb9a, ptges, ptgs2a, ptgs2b, ptk2aa, ptk2ab, ptprb,
ptprbl, rad51c, rad51d, rb1, rela, rictora, rictorb, rnasel2, rnasel3, rrm2, rtel1, si:ch73-383l1.1, slco1d1, slco1e1, slco1f1, slco1f2, smad2, socs1a, socs1b, socs2, socs3a, socs3b, sox4a, sox4b, src,
srd5a1, srd5a2a, srd5a2b, st14a, st14b, stat5a, stat5b, stk11, tert, thoc5, timp2a, timp2b, timp4.1, timp4.2, timp4.3, tmbim6, tnfrsfa, top2a, tymp, ulk1a, ulk3, vegfaa, vegfab, vegfc, xrcc1,
zgc:56622, zgc:73226, zgc:92313

Identifier: DOID:1612
Synonyms: BRCATA; breast malignant neoplasms; breast malignant tumor; breast malignant tumors; cancer of breast; malignant neoplasm breast
Parent terms: is a organ system cancer; is a Breast Neoplasms
Child terms with annotated genes: female breast cancer (10); HER2 negative breast cancer (12); hormone receptor-positive breast cancer (3); hormone receptor-negative breast cancer (13); male breast cancer (3); breast sarcoma (4); breast carcinoma (277); hereditary breast ovarian cancer syndrome (4)
